# Intraflagellar transport

Organism: Homo sapiens
Source: Harmonizome dataset Reactome Pathways 2014
Set type: pathway

The bidirectional movement of large protein complexes along microtubules within a cilium, mediated by motor proteins. (Gene Ontology, GO_0042073)

Genes (41):
- IFT80 (intraflagellar transport 80)
- IFT25 (intraflagellar transport 25)
- DYNLL1 (dynein light chain LC8-type 1)
- DYNC2I1 (dynein 2 intermediate chain 1)
- IFT88 (intraflagellar transport 88)
- TTC21B (tetratricopeptide repeat domain 21B)
- KIF17 (kinesin family member 17)
- DYNLL2 (dynein light chain LC8-type 2)
- DYNLRB2 (dynein light chain roadblock-type 2)
- DYNC2H1 (dynein cytoplasmic 2 heavy chain 1)
- DYNLT2B (dynein light chain Tctex-type 2B)
- DYNLT2 (dynein light chain Tctex-type 2)
- IFT70B (intraflagellar transport 70B)
- IFT22 (intraflagellar transport 22)
- IFT38 (intraflagellar transport 38)
- IFT20 (intraflagellar transport 20)
- IFT172 (intraflagellar transport 172)
- KIF3A (kinesin family member 3A)
- IFT140 (intraflagellar transport 140)
- IFT74 (intraflagellar transport 74)
- DYNC2I2 (dynein 2 intermediate chain 2)
- IFT52 (intraflagellar transport 52)
- IFT57 (intraflagellar transport 57)
- WDR35 (WD repeat domain 35)
- IFT56 (intraflagellar transport 56)
- IFT46 (intraflagellar transport 46)
- IFT43 (intraflagellar transport 43)
- DYNLRB1 (dynein light chain roadblock-type 1)
- TRIP11 (thyroid hormone receptor interactor 11)
- DYNLT5 (dynein light chain Tctex-type family member 5)
- IFT70A (intraflagellar transport 70A)
- IFT81 (intraflagellar transport 81)
- KIF3C (kinesin family member 3C)
- IFT122 (intraflagellar transport 122)
- TNPO1 (transportin 1)
- DYNC2LI1 (dynein cytoplasmic 2 light intermediate chain 1)
- KIF3B (kinesin family member 3B)
- KIFAP3 (kinesin associated protein 3)
- IFT27 (intraflagellar transport 27)
- IFT54 (intraflagellar transport 54)
- WDR19 (WD repeat domain 19)

Link: http://www.reactome.org/PathwayBrowser/#/R-HSA-5620924
